# tRNA queuosine(34) biosynthetic process from salvaged queuine

Organism: Rattus norvegicus
Source: Gene Ontology annotations
Aspect: biological process
Evidence codes: IEA electronic annotation; ISO sequence orthology

The chemical reactions and pathways resulting in the formation of tRNA queuosine(34) by salvaging available queuine.

Genes annotated directly (1):
- Slc35f2 (solute carrier family 35, member F2): involved in, IEA; ISO

Identifier: GO:0160255
Parent terms: is a tRNA queuosine(34) biosynthetic process
